Organism: Mus musculus
Source: miEAA, miRTarBase mature

microRNAs (1):
- mmu-miR-149-5p

microRNA set: Mmp15
